Cytochrome P450s (CYP)
Homo sapiens, HGNC gene groups

Cytochromes P450 (CYPs) belong to the superfamily of proteins containing a heme cofactor and, therefore, are hemoproteins. CYPs use a variety of small and large molecules as substrates in enzymatic reactions. They are, in general, the terminal oxidase enzymes in electron transfer chains, broadly categorized as P450-containing systems. The term P450 is derived from the spectrophotometric peak at the wavelength of the absorption maximum of the enzyme (450 nm) when it is in the reduced state and complexed with CO.  CYP enzymes have been identified in all domains of life - animals, plants, fungi, protists, bacteria, archaea, and even in viruses. However, the enzymes have not been found in E. coli. More than 21,000 distinct CYP proteins are known.

Identifier: HGNC group 862
Child terms with annotated genes: Cytochrome P450 family 1 (CYP1) (4); Cytochrome P450 family 2 (CYP2) (36); Cytochrome P450 family 3 (CYP3) (8); Cytochrome P450 family 4 (CYP4) (38); Cytochrome P450 family 5 (CYP5) (1); Cytochrome P450 family 7 (CYP7) (2); Cytochrome P450 family 8 (CYP8) (2); Cytochrome P450 family 11 (CYP11) (3); Cytochrome P450 family 17 (CYP17) (1); Cytochrome P450 family 19 (CYP19) (1); Cytochrome P450 family 20 (CYP20) (1); Cytochrome P450 family 21 (CYP21) (2); Cytochrome P450 family 24 (CYP24) (1); Cytochrome P450 family 26 (CYP26) (3); Cytochrome P450 family 27 (CYP27) (3); Cytochrome P450 family 39 (CYP39) (1); Cytochrome P450 family 46 (CYP46) (2); Cytochrome P450 family 51 (CYP51) (4)

Cytochrome P450 family 1 (CYP1) (4):
- CYP1D1P (cytochrome P450 family 1 subfamily D member 1, pseudogene)
- CYP1A1 (cytochrome P450 family 1 subfamily A member 1)
- CYP1A2 (cytochrome P450 family 1 subfamily A member 2)
- CYP1B1 (cytochrome P450 family 1 subfamily B member 1)

Cytochrome P450 family 2 (CYP2) (36):
CYP2A13, CYP2A6, CYP2A7, CYP2A7P1, CYP2AB1P, CYP2AC1P, CYP2B6, CYP2B7P, CYP2C115P, CYP2C18, CYP2C19, CYP2C23P, CYP2C56P, CYP2C58P, CYP2C59P, CYP2C60P, CYP2C61P, CYP2C63P, CYP2C64P, CYP2C8, CYP2C9, CYP2D6, CYP2D7, CYP2D8P, CYP2E1,
CYP2F1, CYP2F2P, CYP2G1P, CYP2G2P, CYP2J2, CYP2R1, CYP2S1, CYP2T1P, CYP2T3P, CYP2U1, CYP2W1

Cytochrome P450 family 3 (CYP3) (8):
- CYP3A137P (cytochrome P450 family 3 subfamily A member 137, pseudogene)
- CYP3A4 (cytochrome P450 family 3 subfamily A member 4)
- CYP3A43 (cytochrome P450 family 3 subfamily A member 43)
- CYP3A5 (cytochrome P450 family 3 subfamily A member 5)
- CYP3A51P (cytochrome P450 family 3 subfamily A member 51, pseudogene)
- CYP3A52P (cytochrome P450 family 3 subfamily A member 52, pseudogene)
- CYP3A54P (cytochrome P450 family 3 subfamily A member 54, pseudogene)
- CYP3A7 (cytochrome P450 family 3 subfamily A member 7)

Cytochrome P450 family 4 (CYP4) (38):
CYP4A11, CYP4A22, CYP4A26P, CYP4A27P, CYP4A43P, CYP4A44P, CYP4B1, CYP4F10P, CYP4F11, CYP4F12, CYP4F2, CYP4F22, CYP4F23P, CYP4F24P, CYP4F25P, CYP4F26P, CYP4F27P, CYP4F29P, CYP4F3, CYP4F30P, CYP4F31P, CYP4F32P, CYP4F33P, CYP4F34P, CYP4F35P,
CYP4F36P, CYP4F44P, CYP4F45P, CYP4F59P, CYP4F60P, CYP4F61P, CYP4F62P, CYP4F8, CYP4F9P, CYP4V2, CYP4X1, CYP4Z1, CYP4Z2P

Cytochrome P450 family 5 (CYP5) (1):
- TBXAS1 (thromboxane A synthase 1)

Cytochrome P450 family 7 (CYP7) (2):
- CYP7B1 (cytochrome P450 family 7 subfamily B member 1)
- CYP7A1 (cytochrome P450 family 7 subfamily A member 1)

Cytochrome P450 family 8 (CYP8) (2):
CYP8B1 PTGIS

Cytochrome P450 family 11 (CYP11) (3):
CYP11A1, CYP11B1, CYP11B2

Cytochrome P450 family 17 (CYP17) (1):
CYP17A1

Cytochrome P450 family 19 (CYP19) (1):
- CYP19A1 (cytochrome P450 family 19 subfamily A member 1)

Cytochrome P450 family 20 (CYP20) (1):
CYP20A1

Cytochrome P450 family 21 (CYP21) (2):
- CYP21A1P (cytochrome P450 family 21 subfamily A member 1, pseudogene)
- CYP21A2 (cytochrome P450 family 21 subfamily A member 2)

Cytochrome P450 family 24 (CYP24) (1):
- CYP24A1 (cytochrome P450 family 24 subfamily A member 1)

Cytochrome P450 family 26 (CYP26) (3):
- CYP26C1 (cytochrome P450 family 26 subfamily C member 1)
- CYP26B1 (cytochrome P450 family 26 subfamily B member 1)
- CYP26A1 (cytochrome P450 family 26 subfamily A member 1)

Cytochrome P450 family 27 (CYP27) (3):
- CYP27C1 (cytochrome P450 family 27 subfamily C member 1)
- CYP27A1 (cytochrome P450 family 27 subfamily A member 1)
- CYP27B1 (cytochrome P450 family 27 subfamily B member 1)

Cytochrome P450 family 39 (CYP39) (1):
- CYP39A1 (cytochrome P450 family 39 subfamily A member 1)

Cytochrome P450 family 46 (CYP46) (2):
CYP46A1, CYP46A4P

Cytochrome P450 family 51 (CYP51) (4):
CYP51A1, CYP51A1P2, CYP51A1P1, CYP51A1P3
